Organism: Pseudomonas aeruginosa PAO1
Source: Gene Ontology annotations
Aspect: biological process
Evidence codes: IEA electronic annotation

Genes annotated directly (1):
- glpT (sn-glycerol-3-phosphate transporter): involved in, IEA

GO term: glycerol-3-phosphate transmembrane transport
The process in which glycerol-3-phosphate is transported across a membrane. Glycerol-3-phosphate is a phosphoric monoester of glycerol.
Identifier: GO:0015794
Parent terms: is a organophosphate ester transport; is a transmembrane transport; is a carbohydrate derivative transport
